Organism: Danio rerio
Source: Alliance of Genome Resources disease annotations
Evidence codes: IEA electronic annotation

Associated genes (1):
- twnk (twinkle mtDNA helicase): implicated via orthology, IEA based on TWNK (Hsa), Twnk (Mmu), mtDNA-helicase (Dme)

Disease: autosomal dominant progressive external ophthalmoplegia with mitochondrial DNA deletions 3
A chronic progressive external ophthalmoplegia that has material basis in heterozygous mutation in the TWNK gene on chromosome 10q24.31.
Identifier: DOID:0111520
Synonyms: PEOA3; progressive external ophthalmoplegia, autosomal dominant 3
Parent terms: is a autosomal dominant disease; is a chronic progressive external ophthalmoplegia
